Disease: KRT1-related nonepidermolytic palmoplantar keratoderma
Species: Xenopus tropicalis
Database: Alliance of Genome Resources disease annotations
Description: A nonepidermolytic palmoplantar keratoderma that has material basis in heterozygous mutation in the KRT1 gene on chromosome 12q13.13.
Identifier: DOID:0070550
Synonyms: KRT1-related NEPPK
Parent terms: is a nonepidermolytic palmoplantar keratoderma
Evidence codes: IEA electronic annotation

Associated genes (3):
- krt78 (keratin 78, gene 1): implicated via orthology, IEA based on KRT1 (Hsa)
- krt78.2 (keratin 78, gene 2): implicated via orthology, IEA based on KRT1 (Hsa)
- krt78.4 (keratin 78, gene 4): implicated via orthology, IEA based on KRT1 (Hsa)
